# TG(22:1(13Z)/22:6(4Z,7Z,10Z,13Z,16Z,19Z)/22:4(7Z,10Z,13Z,16Z))

Organism: Homo sapiens
Source: Harmonizome dataset HMDB Metabolites of Enzymes
Set type: metabolite
Association: protein-metabolite associations by manual literature curation
Measurement: association by literature curation

Genes (34):
- CETP (cholesteryl ester transfer protein)
- SLC27A1 (solute carrier family 27 member 1)
- APOB (apolipoprotein B)
- APOA4 (apolipoprotein A4)
- APOC3 (apolipoprotein C3)
- DGAT1 (diacylglycerol O-acyltransferase 1)
- PNLIPRP2 (pancreatic lipase related protein 2 (gene/pseudogene))
- MOGAT1 (monoacylglycerol O-acyltransferase 1)
- LIPC (lipase C, hepatic type)
- CD36 (CD36 molecule (CD36 blood group))
- APOA5 (apolipoprotein A5)
- APOE (apolipoprotein E)
- CEL (carboxyl ester lipase)
- MOGAT3 (monoacylglycerol O-acyltransferase 3)
- MTTP (microsomal triglyceride transfer protein)
- PNPLA4 (patatin like domain 4, phospholipase and triacylglycerol lipase)
- LIPG (lipase G, endothelial type)
- CPT1B (carnitine palmitoyltransferase 1B)
- DGAT2 (diacylglycerol O-acyltransferase 2)
- P4HB (prolyl 4-hydroxylase subunit beta)
- LIPF (lipase F, gastric type)
- CPT2 (carnitine palmitoyltransferase 2)
- MGLL (monoglyceride lipase)
- PLB1 (phospholipase B1)
- LIPE (lipase E, hormone sensitive type)
- PNLIPRP1 (pancreatic lipase related protein 1)
- APOA1 (apolipoprotein A1)
- LIPA (lipase A, lysosomal acid type)
- PNPLA3 (patatin like domain 3, 1-acylglycerol-3-phosphate O-acyltransferase)
- LPL (lipoprotein lipase)
- CPT1A (carnitine palmitoyltransferase 1A)
- CES1 (carboxylesterase 1)
- MOGAT2 (monoacylglycerol O-acyltransferase 2)
- PNLIP (pancreatic lipase)

Link: http://www.hmdb.ca/metabolites/HMDB51892
